# RELB

Organism: Homo sapiens
Source: Harmonizome dataset Pathway Commons Protein-Protein Interactions
Set type: interacting protein
Association: protein-protein associations from low-throughput or high-throughput protein-protein interaction data
Measurement: association by data aggregation

v-rel avian reticuloendotheliosis viral oncogene homolog B.  (NCBI Entrez Gene Database, 5971)

Genes (108):
ACTG1 ACTL6A ARID1B BCL3 BCL7A BTRC BUD31 C1QBP CAD CALM1 CBX3 CDK1 CHUK CLTC COMMD1 COMMD10 COMMD2 COMMD3 COMMD4 COMMD5 COMMD8 COMMD9 CPSF6 DAXX DDX1
DDX3X DNMT1 DPF2 DSP EHMT2 EPRS1 EZH2 FBXW11 GLG1 GSK3B GTF2I HDAC1 HDAC6 HNRNPU HSD17B4 HSPA1L HSPA5 HSPA6 HSPA8 HSPA9 IKBKG IL12A IL12B IL12RB1 IL12RB2
JAK2 KPNA1 KPNA2 KPNA3 KPNA6 KPNB1 MALT1 MAP3K14 MAP3K8 MT1M MTAP NEK6 NFKB1 NFKB2 NFKBIA NFKBIB NFKBIE NONO NQO2 NUDT21 PFKL PRKDC RAC1 REL RELA
RPL30 RPL6 RPLP0P6 RPLP2 RPS10 RPS11 RPS13 RPS14 RPS5 RUVBL1 SFPQ SIN3A SMARCA4 SMARCB1 SMARCC1 SMARCC2 SMARCD1 SMARCD2 SMARCE1 SUZ12 TIMM50 TNIP2 TUBA3C TUBB TUBB4A
TYK2 UBB UBC UQCRFS1 USP11 USP7 USP9X YY1

Link: http://www.ncbi.nlm.nih.gov/gene/5971
